Organism: Homo sapiens
Source: Rat Genome Database disease ontology annotations
Evidence codes: IAGP association of genotype and phenotype

Genes annotated directly (1):
- PDE8B (phosphodiesterase 8B): IAGP from ClinVar; IAGP from OMIM; IAGP from ClinVar PMID:24033266; 2 more

Disease: Striatal Degeneration, Autosomal Dominant 1
Identifier: DOID:9002743
Synonyms: ADSD1; autosomal dominant striatal neurodegeneration type 1
Parent terms: is a Striatal Degeneration, Autosomal Dominant
